# adenylyltransferase activity

Organism: Homo sapiens
Source: Harmonizome dataset GO Molecular Function Annotations 2025
Set type: molecular function
Association: gene-molecular function associations from curated gene annotations
Measurement: association by literature curation

Catalysis of the transfer of an adenylyl group to an acceptor. (Gene Ontology, GO_0070566)

Genes (26):
ABL1, COASY, FHIT, FICD, FLAD1, KARS1, MTPAP, NMNAT1, NMNAT2, NMNAT3, OAS1, OAS2, OAS3, OASL, PAPOLA, PAPOLB, PAPOLG, SELENOO, TENT2, TENT4A, TENT4B, TENT5A, TENT5B, TENT5C, TENT5D,
TUT1

Link: http://amigo.geneontology.org/amigo/term/GO:0070566
